# thick epidermis suprabasal layer

Organism: Mus musculus
Source: Mouse Genome Informatics, Mammalian Phenotype annotations of single-gene genotypes

increased thickness of the suprabasal layer of the epidermis

Genes whose perturbation gives this phenotype (1):
- Cd109 (CD109 antigen): Cd109<tm1Mat>/Cd109<tm1Mat> PMID:22846721

Identifier: MP:0009612
Parent terms: is a abnormal epidermis suprabasal layer morphology
